Organism: Rattus norvegicus
Source: Gene Ontology annotations
Aspect: cellular component
Evidence codes: IBA biological aspect of ancestor; IEA electronic annotation; ISO sequence orthology; ISS sequence or structural similarity

Genes annotated directly (8):
- Cttnbp2 (cortactin binding protein 2): part of, ISS; IEA; ISO
- Pdcd10 (programmed cell death 10): part of, IBA; ISO
- Ppp2cb (protein phosphatase 2 catalytic subunit beta): part of, ISS; IEA; ISO
- Strip1 (striatin interacting protein 1): part of, IBA; IEA; ISO
- Strip2 (striatin interacting protein 2): part of, IBA; IEA; ISO
- Strn (striatin): part of, IBA; ISO
- Strn3 (striatin 3): part of, ISS; IBA; IEA; ISO
- Strn4 (striatin 4): part of, IEA; ISO

Genes annotated directly: part of, ISS; ISO (4):
- Mob4 (MOB family member 4, phocein)
- Sike1 (suppressor of IKBKE 1)
- Slmap (sarcolemma associated protein)
- Stk24 (serine/threonine kinase 24)

Genes annotated directly: part of, ISO (5):
Cttnbp2nl, Stk26, Stk25, Ppp2r1a, Ppp2ca

GO term: FAR/SIP/STRIPAK complex
A conserved protein phosphatase type 2A complex which contains a protein phosphatase type 2A, a protein phosphatase regulatory subunit, a striatin, an FHA domain protein and other subunits (at least six proteins). In fission yeast this complex negatively regulate the septation initiation network at the spindle pole body.
Identifier: GO:0090443
Synonyms: SIN inhibitory phosphatase (SIP) complex; SIN inhibitory phosphatase complex; SIP complex; striatin interacting phosphatase and kinase complex
Parent terms: is a protein-containing complex
